Organism: Gallus gallus
Source: Gene Ontology annotations
Aspect: biological process
Evidence codes: IEA electronic annotation

Genes annotated directly (1):
- PARP9 (poly(ADP-ribose) polymerase family member 9): involved in, IEA

Further genes annotated to more specific terms (7):
- A0A8V0ZF08
- A0A8V0ZUP5
- CDC37 (cell division cycle 37)
- NLRC5 (NLR family CARD domain containing 5)
- OTOP1 (otopetrin 1)
- PTPN2 (protein tyrosine phosphatase non-receptor type 2)
- TXK (TXK tyrosine kinase)

GO term: regulation of response to type II interferon
Any process that modulates the rate, frequency or extent of a response to type II interferon (interferon-gamma). Response to interferon gamma is a change in state or activity of a cell or an organism (in terms of movement, secretion, enzyme production, gene expression, etc.) as a result of an interferon-gamma stimulus.
Identifier: GO:0060330
Synonyms: regulation of response to immune interferon; regulation of response to type II IFN
Parent terms: is a regulation of innate immune response; is a regulation of response to cytokine stimulus
Regulates: regulates response to type II interferon
Child terms with annotated genes: negative regulation of response to type II interferon (4); positive regulation of response to type II interferon (3); regulation of type II interferon-mediated signaling pathway (8)
